# Paget disease extramammary

Organism: Homo sapiens
Source: Enrichr library Rare Diseases GeneRIF Gene Lists
Set type: genes associated with a disease
Resource: https://www.ncbi.nlm.nih.gov/gene/about-generif

Genes (45):
- ATF2 (activating transcription factor 2)
- CCND1 (cyclin D1)
- CD163 (CD163 molecule)
- CDH1 (cadherin 1)
- CDKN2A (cyclin dependent kinase inhibitor 2A)
- CDX2 (caudal type homeobox 2)
- CFTR (CF transmembrane conductance regulator)
- DLC1 (DLC1 Rho GTPase activating protein)
- ERBB2 (erb-b2 receptor tyrosine kinase 2)
- FASN (fatty acid synthase)
- FOXP3 (forkhead box P3)
- GATA3 (GATA binding protein 3)
- JUP (junction plakoglobin)
- KRT19 (keratin 19)
- MAP2K4 (mitogen-activated protein kinase kinase 4)
- MAP4K1 (mitogen-activated protein kinase kinase kinase kinase 1)
- MAPK1 (mitogen-activated protein kinase 1)
- MAPK14 (mitogen-activated protein kinase 14)
- MAPK3 (mitogen-activated protein kinase 3)
- MIR10B (microRNA 10b)
- MIR31 (microRNA 31)
- MIR375 (microRNA 375)
- MMP19 (matrix metallopeptidase 19)
- MMP7 (matrix metallopeptidase 7)
- MUC5AC (mucin 5AC, oligomeric mucus/gel-forming)
- NOTCH1 (notch receptor 1)
- NOTCH2 (notch receptor 2)
- NR2C2 (nuclear receptor subfamily 2 group C member 2)
- PAK1 (p21 (RAC1) activated kinase 1)
- PDPN (podoplanin)
- PIK3CA (phosphatidylinositol-4,5-bisphosphate 3-kinase catalytic subunit alpha)
- PIP (prolactin induced protein)
- PTK2 (protein tyrosine kinase 2)
- RAC1 (Rac family small GTPase 1)
- RB1 (RB transcriptional corepressor 1)
- RELA (RELA proto-oncogene, NF-kB subunit)
- STAT3 (signal transducer and activator of transcription 3)
- STAT5A (signal transducer and activator of transcription 5A)
- TNFSF11 (TNF superfamily member 11)
- TP53 (tumor protein p53)
- TP63 (tumor protein p63)
- TUBB3 (tubulin beta 3 class III)
- WNT2 (Wnt family member 2)
- WNT5A (Wnt family member 5A)
- XRCC1 (X-ray repair cross complementing 1)
